# Short chin

Organism: Homo sapiens
Source: Human Phenotype Ontology gene annotations

Decreased vertical distance from the vermilion border of the lower lip to the inferior-most point of the chin.

Genes with this phenotype in their diseases (77):
- ABL1 (ABL proto-oncogene 1, non-receptor tyrosine kinase): congenital heart defects and skeletal malformations syndrome (OMIM:617602, 2/6)
- ADNP (activity dependent neuroprotector homeobox): ADNP-related multiple congenital anomalies - intellectual disability - autism spectrum disorder (OMIM:615873, 1/10)
- AHDC1 (AT-hook DNA binding motif containing 1): AHDC1-related intellectual disability - obstructive sleep apnea - mild dysmorphism syndrome (OMIM:615829, 2/12)
- ALDH1A2 (aldehyde dehydrogenase 1 family member A2): diaphragmatic hernia 4, with cardiovascular defects (OMIM:620025, 1/3)
- ALG13 (ALG13 UDP-N-acetylglucosaminyltransferase subunit): ALG13-CDG (ORPHA:324422, occasional)
- AP1S2 (adaptor related protein complex 1 subunit sigma 2): X-linked intellectual disability-hypotonia-facial dysmorphism-aggressive behavior syndrome (ORPHA:85329, very frequent)
- ARID1B (AT-rich interaction domain 1B): Coffin-Siris syndrome 1 (OMIM:135900)
- ASXL3 (ASXL transcriptional regulator 3): Bainbridge-Ropers syndrome (OMIM:615485, 2/3)
- BMPR1A (bone morphogenetic protein receptor type 1A): Juvenile polyposis of infancy (ORPHA:79076, occasional)
- CAMK2B (calcium/calmodulin dependent protein kinase II beta): intellectual developmental disorder, autosomal dominant 54 (OMIM:617799, 1/10)
- CDK10 (cyclin dependent kinase 10): Al Kaissi syndrome (OMIM:617694, 5/9)
- COA6 (cytochrome c oxidase assembly factor 6): cardioencephalomyopathy, fatal infantile, due to cytochrome c oxidase deficiency 4 (OMIM:616501, 1/1)
- COL9A2 (collagen type IX alpha 2 chain): Stickler syndrome, type 5 (OMIM:614284, 8/8)
- COX7B (cytochrome c oxidase subunit 7B): linear skin defects with multiple congenital anomalies 2 (OMIM:300887, frequent)
- CTCF (CCCTC-binding factor): CTCF-related neurodevelopmental disorder (OMIM:615502, 1/46)
- CYP26C1 (cytochrome P450 family 26 subfamily C member 1): Focal facial dermal dysplasia type IV (ORPHA:398189, frequent)
- DDR2 (discoidin domain receptor tyrosine kinase 2): warburg-cinotti syndrome (OMIM:618175, 1/6)
- DST (dystonin): congenital myopathy 29 (OMIM:621510, 1/4); hereditary sensory and autonomic neuropathy type 6 (OMIM:614653, 1/3)
- EBF3 (EBF transcription factor 3): hypotonia, ataxia, and delayed development syndrome (OMIM:617330, 4/8)
- EDA (ectodysplasin A): X-linked hypohidrotic ectodermal dysplasia (OMIM:305100)
- ERCC1 (ERCC excision repair 1, endonuclease non-catalytic subunit): Cockayne syndrome type 2 (ORPHA:90322, occasional)
- ERCC4 (ERCC excision repair 4, endonuclease catalytic subunit): Cockayne syndrome type 1 (ORPHA:90321, occasional)
- ERCC6 (ERCC excision repair 6, chromatin remodeling factor): Cockayne syndrome type 3 (ORPHA:90324, occasional); Cockayne syndrome type 1 (ORPHA:90321, occasional); Cockayne syndrome type 2 (ORPHA:90322, occasional)
- ERCC8 (ERCC excision repair 8, CSA ubiquitin ligase complex subunit): Cockayne syndrome type 3 (ORPHA:90324, occasional); Cockayne syndrome type 1 (ORPHA:90321, occasional); Cockayne syndrome type 2 (ORPHA:90322, occasional)
- EXTL3 (exostosin like glycosyltransferase 3): immunoskeletal dysplasia with neurodevelopmental abnormalities (OMIM:617425, 1/3)
- FBXL4 (F-box and leucine rich repeat protein 4): mitochondrial DNA depletion syndrome 13 (OMIM:615471, 2/2)
- FBXO31 (F-box protein 31): intellectual developmental disorder, autosomal recessive 45 (OMIM:615979, 1/5)
- FIG4 (FIG4 phosphoinositide 5-phosphatase): Yunis-Varon syndrome (ORPHA:3472, frequent)
- FLNA (filamin A): frontometaphyseal dysplasia 1 (OMIM:305620)
- GRB10 (growth factor receptor bound protein 10): Silver-Russell syndrome due to maternal uniparental disomy of chromosome 7 (ORPHA:96182, occasional)
- GTPBP2 (GTP binding protein 2): Jaberi-Elahi syndrome (OMIM:617988, 3/3)
- H19 (H19 imprinted maternally expressed transcript): Silver-Russell syndrome due to an imprinting defect of 11p15 (ORPHA:231140, very frequent)
- HIVEP2 (HIVEP zinc finger 2): intellectual developmental disorder, autosomal dominant 43 (OMIM:616977, 1/1)
- IGF2 (insulin like growth factor 2): Silver-Russell syndrome due to an imprinting defect of 11p15 (ORPHA:231140, very frequent)
- ITCH (itchy E3 ubiquitin protein ligase): syndromic multisystem autoimmune disease due to ITCH deficiency (OMIM:613385, 11/11); Syndromic multisystem autoimmune disease due to Itch deficiency (ORPHA:228426, occasional)
- LMNA (lamin A/C): Hutchinson-Gilford progeria syndrome (ORPHA:740, occasional); dilated cardiomyopathy-hypergonadotropic hypogonadism syndrome (OMIM:212112, 1/1)
- MAN1B1 (mannosidase alpha class 1B member 1): MAN1B1-CDG (ORPHA:397941, occasional)
- MAN2B2 (mannosidase alpha class 2B member 2): Congenital disorder of glycosylation, type 1EE (OMIM:621140, 1/1)
- MAP3K7 (mitogen-activated protein kinase kinase kinase 7): frontometaphyseal dysplasia 2 (OMIM:617137, 13/17)
- MBD5 (methyl-CpG binding domain protein 5): intellectual developmental disorder, autosomal dominant 1 (OMIM:156200)
- MED12 (mediator complex subunit 12): FG syndrome type 1 (ORPHA:93932, occasional)
- MEF2C (myocyte enhancer factor 2C): neurodevelopmental disorder with hypotonia, stereotypic hand movements, and impaired language (OMIM:613443, 4/6)
- MTOR (mechanistic target of rapamycin kinase): Macrocephaly-intellectual disability-neurodevelopmental disorder-small thorax syndrome (ORPHA:457485, very rare); macrocephaly-intellectual disability-neurodevelopmental disorder-small thorax syndrome (OMIM:616638)
- MYOD1 (myogenic differentiation 1): myopathy, congenital, with diaphragmatic defects, respiratory insufficiency, and dysmorphic facies (OMIM:618975, 2/3)
- NDUFS4 (NADH:ubiquinone oxidoreductase subunit S4): mitochondrial complex I deficiency, nuclear type 1 (OMIM:252010, 1/2)
- NFIA (nuclear factor I A): brain malformations with or without urinary tract defects (OMIM:613735)
- NRCAM (neuronal cell adhesion molecule): neurodevelopmental disorder with neuromuscular and skeletal abnormalities (OMIM:619833, 1/8)
- NSD2 (nuclear receptor binding SET domain protein 2): Rauch-Steindl syndrome (OMIM:619695, 1/1)
- NSUN2 (NOP2/Sun RNA methyltransferase 2): intellectual developmental disorder, autosomal recessive 5 (OMIM:611091)
- PAPPA2 (pappalysin 2): Short stature, Dauber-Argente type (OMIM:619489, 7/7)
- PARS2 (prolyl-tRNA synthetase 2, mitochondrial): developmental and epileptic encephalopathy, 75 (OMIM:618437)
- PGBD5 (piggyBac transposable element derived 5): neurodevelopmental disorder with seizures, hypotonia, and variable spasticity (OMIM:621482, 6/10)
- PIGS (phosphatidylinositol glycan anchor biosynthesis class S): glycosylphosphatidylinositol biosynthesis defect 18 (OMIM:618143, 1/5)
- PIK3R1 (phosphoinositide-3-kinase regulatory subunit 1): SHORT syndrome (OMIM:269880, 18/18)
- PPP1R21 (protein phosphatase 1 regulatory subunit 21): neurodevelopmental disorder with hypotonia, facial dysmorphism, and brain abnormalities (OMIM:619383, 1/6)
- PRKDC (protein kinase, DNA-activated, catalytic subunit): severe combined immunodeficiency due to DNA-PKcs deficiency (OMIM:615966, occasional)
- PTEN (phosphatase and tensin homolog): Juvenile polyposis of infancy (ORPHA:79076, occasional)
- PTF1A (pancreas associated transcription factor 1a): permanent neonatal diabetes mellitus-pancreatic and cerebellar agenesis syndrome (OMIM:609069); Permanent neonatal diabetes mellitus-pancreatic and cerebellar agenesis syndrome (ORPHA:65288, very frequent)
- RECQL4 (RecQ like helicase 4): rapadilino syndrome (OMIM:266280)
- RNF13 (ring finger protein 13): developmental and epileptic encephalopathy, 73 (OMIM:618379, 1/3); RNF13-related severe early-onset epileptic encephalopathy (ORPHA:544503, frequent)
- RNU4-2 (RNA, U4 small nuclear 2): neurodevelopmental disorder with hypotonia, brain anomalies, distinctive facies, and absent language (OMIM:620851, 2/49)
- RNU4ATAC (RNA, U4atac small nuclear): microcephalic osteodysplastic primordial dwarfism type I (OMIM:210710, 1/10)
- RPL17 (ribosomal protein L17): Diamond-Blackfan anemia 22 (OMIM:621262, 2/2)
- SCUBE3 (signal peptide, CUB domain and EGF like domain containing 3): short stature, facial dysmorphism, and skeletal anomalies with or without cardiac anomalies 2 (OMIM:619184, 14/14)
- SET (SET nuclear proto-oncogene): intellectual developmental disorder, autosomal dominant 58 (OMIM:618106, 1/5)
- SHANK3 (SH3 and multiple ankyrin repeat domains 3): Phelan-McDermid syndrome (OMIM:606232)
- SLC26A2 (solute carrier family 26 member 2): diastrophic dysplasia (OMIM:222600, 9/12)
- SLF2 (SMC5/6 complex localization factor 2): Atelis syndrome 1 (OMIM:620184, 1/7)
- SMC3 (structural maintenance of chromosomes 3): Cornelia de Lange syndrome 3 (OMIM:610759, 1/3)
- SOX11 (SRY-box transcription factor 11): intellectual developmental disorder with microcephaly and with or without ocular malformations or hypogonadotropic hypogonadism (OMIM:615866, 1/2)
- TAF4 (TATA-box binding protein associated factor 4): intellectual developmental disorder, autosomal dominant 73 (OMIM:620450, 1/1)
- TRIO (trio Rho guanine nucleotide exchange factor): intellectual developmental disorder, autosomal dominant 63, with macrocephaly (OMIM:618825, 1/7); intellectual developmental disorder, autosomal dominant 44, with microcephaly (OMIM:617061, 1/14)
- VAC14 (VAC14 component of PIKFYVE complex): Yunis-Varon syndrome (ORPHA:3472, frequent)
- XRCC4 (X-ray repair cross complementing 4): short stature, microcephaly, and endocrine dysfunction (OMIM:616541)
- ZBTB24 (zinc finger and BTB domain containing 24): immunodeficiency-centromeric instability-facial anomalies syndrome 2 (OMIM:614069)
- ZMPSTE24 (zinc metallopeptidase STE24): Hutchinson-Gilford progeria syndrome (ORPHA:740, occasional)
- ZNF292 (zinc finger protein 292): intellectual developmental disorder, autosomal dominant 64 (OMIM:619188, 1/15)

Identifier: HP:0000331
Synonyms: Decreased height of chin; Short lower third of face; Vertical deficiency of chin; Vertical hypoplasia of chin
Parent terms: is a Abnormality of the chin
